Organism: Homo sapiens
Source: ChEA3 tissue library, retina
Content: genes co-expressed with the factor in samples of this tissue

Co-expressed genes (300):
LEMD1, GS1-304P7.1, PIK3R1, CCNG2, LHX4, RBM6, MMD2, PPP1R21, RALGPS2, PSIP1, GS1-304P7.2, YTHDC1, RCBTB1, BCLAF1, CLK4, DCAF8, TFAMP1, TAFA4, SF3B1, CCDC181, SMC3, GSE1, C9orf72, GLCCI1, RSRC2,
CXXC4, SRRM4, EFCAB7, FGF17, RPL12P30, FAM184A, MRLN, CELF6, MPPED2, RCOR3, RP11-168A11.4, GRAMD1C, KCTD6, TRIM9, GTF2I, KMT2E, KMT5B, RIMBP2, MSL2, LYSMD1, ZSCAN26, UBXN4, SPATA46, PRICKLE2, EPC1,
ZNF326, IQCB1, DCTN4, NREP, UBXN7, ZNF721, TCAF1, BTAF1, CLK1, COMMD3, CDADC1, ZNF251, NR2C1, TMEM132B, NEUROD1, JMY, INHBB, RP4-665N4.4, CERKL, PRKAR2B, KDM3A, SLC25A27, TRMT13, CRACD, DNALI1,
EPC2, ZBTB18, LATS1, MLLT10, NEUROD4, ARMC8, AC024937.6, FABP7, MRPS31P5, CNGA3, DYRK2, CTAGE3P, USPL1, RP11-339B21.8, WDR19, MTERF2, LZTFL1, FNBP4, RP11-496H1.1, ARB2A, ZBTB26, ZBED5, TOP2B, EMSY, KPNA1,
HMGB3P13, RAD21, MARCHF8, SECISBP2, ATF7IP, CCDC82, IKZF5, C7orf33, SNRNP200, PHC1, IL18BP, OTX2, C2orf68, H3-3B, EML1, DDHD2, UBA3, DMTF1, CHRNB4, MATR3, SUPT7L, ANKZF1, RP11-213G2.3, PNISR, SUPT20H,
ZFP37, TRIM44, MTERF4, CLEC4F, CCT6A3P, ZNF589, ANKRD33B, CD207, ZNF318, ARL6, DCP1A, GPR62, ZNF502, IRX6, CRABP2, RBM8A, NRCAM, BACH2, CDKN2AIP, ZFP62, UNCX, CNOT6, HMGN2, OGA, HNRNPK,
RASGEF1B, ING3, SNAPC3, U2SURP, ANKRD49, ARL5C, PRPF39, C2CD5, RP4-669P10.19, PAPOLG, B3GAT2, RHOT1, ZDHHC17, GPM6A, RP11-379K17.5, AL022345.10, ZNF879, ORMDL1, GPBP1, PPIEL, CGGBP1, PAN3, COX20, RBM33, STAT4,
CCNT2, TRIM52, YAE1, AC005777.3, KDM5B, ZC3H11A, INTS8, ZCCHC10, HMGN1, PAPOLA, PRP4K, LGALS9DP, RP11-327P2.7, PLCL2, NAA16, RBAK, CCDC174, ZNF654, PHF2, ZMYM5, EGFLAM, CDCA3, ZSCAN9, RP11-143N13.4, RHOBTB1,
RP11-724O16.1, MED13L, THUMPD2, RBBP4, BTG1, SLC26A10P, BHLHE22, USP42, ZNF354A, CLASP2, AASDH, TMEM244, AGAP4, SCN3B, LAG3, PRDM1, SMIM13, NKAPD1, SRSF10, TRA2A, ZNF143, STXBP5L, HNRNPC, RPL5P30, VXN,
RP4-635E18.9, ZNF197, PUM2, ZSCAN12, HNRNPH1, NSG2, TCP10L3, NIPAL1, VPS36, ISOC1, NIPAL2, RASA4CP, OSGEPL1, METTL14, CDHR1, PCGF3, EPHA8, HSF2, TADA1, GDAP1, ZNF189, SETD5, EML4, VEZF1, NSD3,
RP11-616K6.1, CNOT6L, SYTL4, PDIK1L, DHX9, PRKAB2, FBXO42, AGO4, CNTRL, USP49, RP11-141C7.3, B3GLCT, ZNF3, ZNG1B, RXRG, CSRNP2, EIF4A2, RP11-540B6.3, SRSF5, NR2C2, RLF, PCF11, RNF38, TSTD2, ZNF22,
CCDC112, CTC-523E23.9, CETN3, CTC-523E23.10, ZBED8L, RP11-848G14.2, ARHGEF25, DCAF17, RBM48, QRICH1, SIRT1, UHRF2, CCDC14, WDR48, TTC32, SEMA5B, GNGT2, ZNF214, MAP4K3, SOX4, ZNF510, CREB1, IGSF9, CH17-472G23.4, RAD1P2

Transcription factor: ZNF488 (zinc finger protein 488)
